Set: 17088983-Table2b
Species: Homo sapiens
Database: Harmonizome dataset GeneSigDB Published Gene Signatures
Study: PMID:17088983
Link: http://genesigdb.org/genesigdb/signaturedetail.jsp?signatureId=17088983-Table2b
Set type: PubMedID
Association: gene-PubMedID associations by PubMedID of publication reporting gene signature
Measurement: association by data aggregation

Genes (20):
- AQP3 (aquaporin 3 (Gill blood group))
- CFHR1 (complement factor H related 1)
- CFHR2 (complement factor H related 2)
- CYP3A5 (cytochrome P450 family 3 subfamily A member 5)
- GADD45B (growth arrest and DNA damage inducible beta)
- GRK6 (G protein-coupled receptor kinase 6)
- ID2 (inhibitor of DNA binding 2)
- LAMP2 (lysosome associated membrane protein 2)
- MASP2 (MBL associated serine protease 2)
- N4BP2L1 (NEDD4 binding protein 2 like 1)
- NHERF2 (NHERF family PDZ scaffold protein 2)
- PIK3R1 (phosphoinositide-3-kinase regulatory subunit 1)
- PTPRD (protein tyrosine phosphatase receptor type D)
- RND1 (Rho family GTPase 1)
- SEMA6C (semaphorin 6C)
- SGK1 (serum/glucocorticoid regulated kinase 1)
- TAPBP (TAP binding protein)
- TIAL1 (TIA1 cytotoxic granule associated RNA binding protein like 1)
- VWA8 (von Willebrand factor A domain containing 8)
- ZFAND5 (zinc finger AN1-type containing 5)
